Organism: Pseudomonas aeruginosa PAO1
Source: Gene Ontology annotations
Aspect: biological process
Evidence codes: IMP mutant phenotype

Genes annotated directly (2):
- msrA (peptide methionine sulfoxide reductase): involved in, IMP PMID:23687271
- PA2827 (methionine sulfoxide reductase B): involved in, IMP PMID:23687271

GO term: response to hypochlorite
Any process that results in a change in state or activity of a cell or an organism (in terms of movement, secretion, enzyme production, gene expression, etc.) as a result of a hypochlorite stimulus.
Identifier: GO:1901530
Parent terms: is a response to reactive oxygen species
